Generalized Epidermolysis Bullosa Simplex 6 with Scarring and Hair Loss
Homo sapiens, Rat Genome Database disease ontology annotations

Identifier: DOID:9006455
Synonyms: EBS6; EBSSH; epidermolysis bullosa simplex 6, generalized intermediate, with or without cardiomyopathy; generalized epidermolysis bullosa simplex with scarring and hair loss
Parent terms: is a epidermolysis bullosa simplex
Evidence codes: IAGP association of genotype and phenotype

Genes annotated directly (1):
- KLHL24 (kelch like family member 24): IAGP from ClinVar; IAGP from OMIM; IAGP from ClinVar PMID:25741868
